# myotonic disease

Organism: Xenopus tropicalis
Source: Alliance of Genome Resources disease annotations
Evidence codes: IEA electronic annotation

A muscular dystrophy that is characterized by progressive muscle wasting and weakness.

Associated genes (3):
- mbnl1 (muscleblind like splicing regulator 1): implicated via orthology, IEA based on Mbnl1 (Mmu), mbl-1 (Cel), mbnl1 (Dre)
- mbnl2 (muscleblind-like splicing regulator 2): implicated via orthology, IEA based on mbl-1 (Cel), mbnl2 (Dre)
- mbnl3 (muscleblind-like splicing regulator 3): implicated via orthology, IEA based on mbl-1 (Cel), mbnl3 (Dre)

Further genes annotated to more specific terms (32):
- pitx2 (paired like homeodomain 2)
- dmpk (DM1 protein kinase)
- LOC100495212 (myosin-4-like)
- LOC101730386 (myosin-4-like)
- ldb3 (LIM domain binding 3)
- celf4 (CUGBP, Elav-like family member 4)
- myh7b (myosin, heavy chain 7B, cardiac muscle, beta)
- myh15 (myosin heavy chain 15)
- LOC100485637 (myosin-7)
- clcn1 (chloride channel, voltage-sensitive 1)
- acta1 (actin, alpha 1, skeletal muscle)
- rbfox2 (RNA binding fox-1 homolog 2)
- msto1 (misato 1, mitochondrial distribution and morphology regulator)
- myh8 (myosin, heavy chain 8, skeletal muscle, perinatal)
- myh3 (myosin, heavy chain 3, skeletal muscle, embryonic)
- MGC75582 (MGC75582, possible similarity to act2)
- LOC100495968 (myosin-4)
- LOC100495065 (myosin-3)
- six4 (SIX homeobox 4)
- celf5 (CUGBP Elav-like family member 5)
- myh2 (myosin, heavy chain 2, skeletal muscle, adult)
- scn4a (sodium channel, voltage gated, type IV alpha subunit)
- hmgn2 (high mobility group nucleosomal binding domain 2)
- LOC100495802 (myosin-4-like)
- myh4l (myosin heavy chain 4 like)
- celf3 (CUGBP, Elav-like family member 3)
- cnbp (CCHC-type zinc finger nucleic acid binding protein)
- myh7l (myosin, heavy chain 7, cardiac muscle, beta)
- celf1 (CUGBP Elav-like family member 1)
- myh4 (myosin, heavy chain 4, skeletal muscle)
- LOC100493121 (myosin-4)
- myh13 (myosin, heavy chain 13, skeletal muscle)

Identifier: DOID:450
Synonyms: myotonic disorder; myotonic disorders; myotonic myopathies; myotonic myopathy
Parent terms: is a muscular disease; is a muscular dystrophy
Child terms with annotated genes: myotonic dystrophy type 2 (4); paramyotonia congenita of Von Eulenburg (1); myotonic dystrophy type 1 (15); myotonia congenita (19)
